HPO Gene-Disease Associations
Organism: Homo sapiens
Source: Harmonizome
Phenotype-causing gene mutations of human phenotypes from disease knowledgebases

## prominent interphalangeal joints
Genes: COL11A2, COL2A1, SMARCA2

## somnolence
Genes: TWNK, DNMT1, DPYS, HMGCL, PTS, SLC22A5

## lack of insight
Genes: CHMP2B, TBP, TREM2, TYROBP

## skull asymmetry
Genes: FTO, MASP1

## parathyroid carcinoma
An endocrine gland cancer located_in the parathyroid glands located in the neck. (Human Disease Ontology, DOID_1540)
Genes: CDC73

## enterocolitis
An inflammation of the colon and small intestine. However, most conditions are either categorized as Enteritis (inflammation of the small intestine) or Colitis (inflammation of the large intestine). (Human Phenotype Ontology, HP_0004387)
Genes: IL10RA, IL10RB, OPLAH

## nonmotile sperm
A lack of mobility of ejaculated sperm. (Human Phenotype Ontology, HP_0012208)
Genes: DNAAF5, RSPH9

## pseudoepiphyses of second metacarpal
Genes: SALL1

## thromboembolism
The formation of a blood clot inside a blood vessel that subsequently travels through the blood stream from the site where it formed to another location in the body, generally leading to vascular occlusion at the distant site. (Human Phenotype Ontology, HP_0001907)
Genes: CBS, JAK2, KCNQ1, MMACHC

## fluctuating hepatomegaly
Intermittently increased size of the liver. (Human Phenotype Ontology, HP_0006564)
Genes: MVK

## atlantoaxial dislocation
Partial dislocation of the atlantoaxial joint. (Human Phenotype Ontology, HP_0003414)
Genes: COMP, GNPTAB, NFIX

## hypouricemia
An abnormally low level of uric acid in the blood. (Human Phenotype Ontology, HP_0003537)
Genes: MOCS1, MOCS2, PNP, SLC22A12, SLC2A2, SLC2A9

## paraganglioma
Xref MGI. (Human Disease Ontology, DOID_0050773)
Genes: SDHAF2, SDHB, SDHC, SDHD, VHL

## salmonella osteomyelitis
Genes: IFNGR1

## diaphoresis (with pheochromocytoma)
Genes: SDHB, SDHC, SDHD

## fibrous syngnathia
Complete or nearly complete soft tissue fusion of the alveolar ridges. (Human Phenotype Ontology, HP_0009754)
Genes: IRF6

## horizontal sacrum
Genes: FLNB, LBR, SLC26A2

## prune belly
A kind of congenital defect of the anterior abdominal wall in which the intestines are evident through the thin, lax, and protruding abdominal wall in affected infants. (Human Phenotype Ontology, HP_0004392)
Genes: CHRM3

## deviation of the 2nd toe
Genes: BMP2, BMPR1B, GDF5

## psychotic mentation
Genes: AIP, GSS

## alopecia areata
A hypersensitivity reaction type II disease resulting in the loss of hair on the scalp and elsewhere on the body initially causing bald spots. (Human Disease Ontology, DOID_986)
Genes: KDM5C

## steep acetabular roof
An exageration of the normal arched form of the acetabular roof such that it takes on a steep appearance. (Human Phenotype Ontology, HP_0010455)
Genes: CPAP

## duplication of internal organs
Genes: NIPBL, TFAP2A

## mania
A state of abnormally elevated or irritable mood, arousal, and or energy levels. (Human Phenotype Ontology, HP_0100754)
Genes: ATP2A2, TBX1

## abnormality of the 5th metacarpal
Any abnormality of the fifth metacarpal bone. (Human Phenotype Ontology, HP_0010013)
Genes: FBN1, FLNA, LBR, NOG, RUNX2

## frontal release signs
Primitive reflexes traditionally held to be a sign of disorders that affect the frontal lobes. (Human Phenotype Ontology, HP_0000743)
Genes: CHMP2B, MAPT, TBP, WDR45

## shell teeth
A type of dental dysplasia occurring in dentinogenesis imperfecta in which the pulp chambers are enlarged and there is a reduced amount of coronal dentin. (Human Phenotype Ontology, HP_0000694)
Genes: DSPP

## delayed patellar ossification
Formation of bone in the patella later than normal. (Human Phenotype Ontology, HP_0006454)
Genes: KIF22

## numerous nevi
Genes: BRAF, FGFR3, NRAS, PIK3CA, PTEN

## intrahepatic cholestasis with episodic jaundice
Genes: ATP8B1

